Disease: corpus callosum agenesis-intellectual disability-coloboma-micrognathia syndrome
Species: Xenopus laevis
Database: Alliance of Genome Resources disease annotations
Description: A syndromic X-linked intellectual disability characterized by agenesis of the corpus callosum, intellectual disability, ocular coloboma, micrognathia, sensorineural hearing loss, skeletal anomalies, and short stature that has material basis in mutation in the IGBP1 gene on chromosome Xq13.1.
Identifier: DOID:0060816
Synonyms: agenesis of corpus callosum with impaired intellectual development, ocular coloboma, and micrognathia; agenesis of corpus callosum with mental retardation, ocular coloboma and micrognathia; Graham-Cox syndrome; IGBP1-related condition; MENTAL RETARDATION, X-LINKED, SYNDROMIC 28; MRXS28
Parent terms: is a syndromic X-linked intellectual disability; is a coloboma; is a Agenesis of Corpus Callosum; is a Micrognathism
Evidence codes: IEA electronic annotation

Associated genes (1):
- igbp1.L (immunoglobulin (CD79A) binding protein 1 L homeolog): implicated via orthology, IEA based on IGBP1 (Hsa)
